Organism: Homo sapiens
Source: ChEA3 tissue library, other lower GI
Content: genes co-expressed with the factor in samples of this tissue

Co-expressed genes (300):
SPIN3, ORMDL1, ZBTB26, PRPF39, RCOR3, SRSF6, PPWD1, RNF146, CH17-258A22.4, CTD-2331H12.5, CLK1, FAM76B, SFPQ, TTC14, LUC7L2, POLI, NR2C1, TAS2R20, ZNF182, TRMT13, NAALAD2, SRSF10, CLK4, LONRF1, FAM199X,
PCMTD2, GOLGA8J, NFYB, TRAPPC13, TAS2R6P, CCDC82, BIVM, HNRNPH3, MIS12, SUPT7L, CREBZF, VCPKMT, FGFR1OP2, PAN3, TRAPPC6B, RP3-468K18.6, AC069282.6, UBA5, SLC35B3, CTD-2623N2.3, MSANTD2, PAIP1P1, IGIP, CTC-493P15.2, GOLGA8N,
MYSM1, CNOT8, PEX3, RP11-488L18.4, ELOCP19, TIA1, ZNF326, TIGD7, THOC1, AC008746.5, UBA3, ZUP1, TRIM60P18, ALG6, BBS10, HNRNPA3, SYPL1, WDSUB1, SLC25A36, ZBTB1, CCNJ, ZNF655, CGGBP1, FAR1, RNFT1,
RPE, EIF4EP1, CALM2P2, EFCAB7, CBFB, RP11-110I1.5, ATG4C, CTAGE7P, DPY19L2P1, DCAF17, WDR5B, DMTF1, AC008914.1, RANBP6, GNPDA2, RAB14, DIMT1, GOPC, AACSP1, PHF11, POLG2, ZDHHC17, CYYR1, ODR4, GTF2H2C_2,
AC005517.3, TAF5, NXT2, PSMC6, ARFIP1, TMEM167A, RBAK, NDFIP1, ZBTB6, RP11-82K18.2, GPCPD1, LRRC39, RP11-536L3.4, ZNF83, ZRANB2, CMTR2, STXBP3, NUP54, LIG4, CARF, ZNF443, HNRNPK, DPY19L2, C2CD5, RBM45,
CHORDC1, VN1R83P, RP11-350E12.4, ZNF181, YTHDC2, TUBE1, IMPG1, RP11-397J20.1, WDR35, ETAA1, BMI1, TAS2R5, KLHDC1, FCF1P2, ZNF248, ZNF781, ARL13A, PCMTD1, ZNF10, FMR1, SF3B1, CATSPERE, RP11-517P14.7, RP4-800G7.3, NAPB,
AL592183.1, SYCP2, NOXRED1, IKZF5, SELENOF, ZNF700, E2F6, C10orf88, DDX17, ZFAND6, IFT80, ABCA11P, CLDND1, RP11-724O16.1, XBP1P1, TRIT1, ZNF146, RWDD4, PDCD6IP, ZNF491, B3GALNT1, PRPS1P2, HP1BP3, BIRC2, NAE1,
CCDC117, ZFP2, ZNF514, RP11-192M23.1, MTX3, BCAS2, HNRNPA2B1, TMEM168, SYNCRIP, RSRP1, HDHD2, RCHY1, TSSK4, FANCL, PPP4R1L, CTD-2248H3.1, TIAL1, PABIR2, SRSF1, MTERF3, SLC35A1, C4orf33, TBC1D15, CPSF6, ZNF572,
SCOC, SLC35A5, SRP9, MARCHF5, RP11-521C10.1, UNC50, HSDL1, RP3-382I10.7, CD46, NRBF2P5, ZC3H7A, GOLT1B, TMX3, CPOX, PAQR3, DDX5, SCML1, CBR4, UBXN4, SOCS5P4, PPP6C, RFXAP, MINDY3, FAM8A1, CLDN12,
PMS1, GPM6B, TLCD4-RWDD3, DDHD2, CTD-2561J22.2, FBXO3, ZBED8, FASTKD3, USP9YP21, PP2D1, MFSD8, HDAC2, ZNF204P, LRRC70, EED, FBXO11, SLC68A2P, TP53INP1, TGDS, TEX30, PCDHB12, MICU2, RP13-210D15.8, TMED10, DENR,
IMPACT, RP11-797H7.1, RAD23B, PTGES3, ZHX1, SACM1L, PPM1B, CHIC1, SLC66A3, RP11-474D14.2, PHF10, PDE6C, EPM2AIP1, ZDHHC6, ZNF180, CEP95, VPS26A, NAA50, GTF2IP9, TRA2A, CH507-9B2.9, DYNC1LI2, RP11-835E18.4, PNRC2, FPGT,
PURB, TRIM23, DLD, JRKL, PCNP, MFN1, CCNC, AP1S2, CTD-2062F14.2, ACSS3, HNRNPD, ZNF24, TMEM181, HMGN1, FASTKD1, RP11-326C3.16, DHX36, LRRC40, WSB1, RNF139, OSTCP1, COPS2, RABGGTB, UFM1, ACTR2

Transcription factor: MTERF2 (mitochondrial transcription termination factor 2)
